# nitrate catabolic process

Organism: Mus musculus
Source: Gene Ontology annotations
Aspect: biological process
Evidence codes: IEA electronic annotation; ISO sequence orthology

The chemical reactions and pathways resulting in the breakdown of nitrates, inorganic or organic salts and esters of nitric acid.

Genes annotated directly (1):
- Por (cytochrome p450 oxidoreductase): involved in, ISO; IEA

Identifier: GO:0043602
Synonyms: nitrate disassimilation; nitrate dissimilation
Parent terms: is a catabolic process; is a nitrate metabolic process
